Organism: Drosophila melanogaster
Source: ChIP-Atlas target genes
Method: ChIP-seq peaks within 5 kb of the transcription start site, averaged over public experiments; at most 1,000 genes are listed

Genes ranked by mean peak score (500):
ORY, Ir20a, CG44666, CG43711, CG43710, CG43709, kl-3, RNASEK, kl-5, CG43689, Itgbn, CG42238, Ns4, Amacr, ida, Ubi-p63E, Sc2, Gr63a, Ccz1, Lamtor4, CCY, His2B:CG33868, His2A:CG33865, His2A:CG33862, His2A:CG33850,
His2A:CG33847, His2A:CG33844, His2A:CG33841, His2A:CG33838, His2A:CG33835, His2A:CG33832, Hsp70Ba, CG5608, RpS2, Muc30E, ben, Ste12DOR, raw, zyd, Gss2, Gss1, Pp1-Y1, CG7747, Atg9, CG41284, TM4SF, CG4882, isoQC, CG5969, CG32428,
CG43254, Ir10a, grh, CG17698, SteXh:CG42398, CG7460, jumu, CG31406, Snoo, CG7231, pyd, aux, CG43101, smid, SMSr, His1:CG33864, His1:CG33849, His1:CG33846, His1:CG33843, His1:CG33840, His1:CG33837, His1:CG33813, His1:CG33804, His1:CG31617, Gpa2,
CG43658, His4:CG33909, His4:CG33905, His4:CG33903, His4:CG33901, His4:CG33889, His4:CG33887, His4:CG33885, His4:CG33883, His4:CG31611, His3:CG33866, His3:CG33863, His3:CG33860, His3:CG33857, His3:CG33854, His3:CG33851, His3:CG33848, His3:CG33845, His3:CG33842, His3:CG33839, His3:CG33836, His3:CG33833, His3:CG33830, His3:CG33827, His3:CG33824,
His3:CG33821, His3:CG33818, His3:CG33815, His3:CG33812, His3:CG33809, His3:CG33806, His3:CG33803, His3:CG31613, His2B:CG33910, His2B:CG33908, His2B:CG33906, His2B:CG33902, His2B:CG33900, His2B:CG33888, His2B:CG33886, His2B:CG33884, His2B:CG33880, His2B:CG33878, His2B:CG33870, His2B:CG17949, Tlk, CG32816, CG9380, His4:CG33907, His2B:CG33904,
His2B:CG33898, His2B:CG33896, His2B:CG33894, His2B:CG33892, His2B:CG33890, His2B:CG33882, His2B:CG33876, His2B:CG33874, His2B:CG33872, His2A:CG33829, His2A:CG33826, His2A:CG33823, His2A:CG33820, His2A:CG33817, His2A:CG33814, His2A:CG33808, His2A:CG31618, Psa, CG34028, hfp, CG14692, CG7900, His1:CG33852, His1:CG33807, plh,
cue, Cyp309a1, pigs, Cyp309a2, Ste:CG33247, Ste:CG33245, Ste:CG33244, Ste:CG33239, Ste:CG33237, His1:CG33801, Ste:CG33246, Ste:CG33243, Ste:CG33240, CG7017, CG14693, CG7910, Liprin-gamma, CG11298, Maf1, beat-Vb, CG8679, CG1850, TTLL15, CG14636, Ent1,
CG18545, Pgcl, spir, CG13705, hoka, CG6912, CG42788, CG3984, Jhbp10, CG30428, CG45766, Ste:CG33242, Ste:CG33241, Corp, CG9616, CG43291, CG40228, Sox14, PPP1R15, Ste:CG33238, Ste:CG33236, CG12538, LPCAT, Cubn, CG42395,
CG13323, ro, T48, CG5500, CG6052, SK, tun, CG8249, CG42540, CG33777, CG11357, Ubc6, CG14082, GEFmeso, mRF1, kek4, CG9426, CG15482, CG32295, Rh50, Spn88Eb, Spn88Ea, Mau2, Reg-2, CG13893,
CG34393, nrm, Nipped-A, ush, Burs, CG17486, RpL5, CG17490, CG10417, Tim17b, dup, SRPK, Phf7, CG9577, CheB93b, CheB93a, CG7907, CG33217, Tim23, Gpb5, scpr-C, lace, RpL3, CG6693, CG6689,
CG17726, CG17683, CG41128, Spf30, CG15561, CG12054, ATPsynC, Spf45, Sarm, CG12567, TER94, Cul1, CG13962, CG12159, CG14947, Spn, Slmap, pre-mod(mdg4)-O, pre-mod(mdg4)-N, pre-mod(mdg4)-AA, mod(mdg4), Mvl, Cortactin, AnxB9, AGO3,
step, gw, Slip1, CG46466, CG1416, PAN3, CG32486, tefu, Lamp1, Hsc70-4, d4, UQCR-11, MED21, Dpit47, CG15908, Adf1, narya, rl, Lac, alc, RpL15, Hydr1, CG18659, CG17493, l(3)80Fg,
Rab35, Sws1, Rad1, Hsp70Bc, Hsp70Bbb, Hsp70Bb, CG12516, His4:CG33875, His4:CG33873, His4:CG33871, His4:CG33869, His2A:CG33859, His2A:CG33856, His2A:CG33853, His1:CG33861, His1:CG33858, His1:CG33855, Obp51a, THADA, IntS6, Hers, Rtel1, Gprk1, mRpL13, CG10602,
opm, hiw, dob, ND-B18, CG10465, tra, l(3)73Ah, gt, UQCR-C2, Syx8, Rab26, Pc, CG32797, CG32163, snu, Sid, CG33346, RpL38, Vml, CG2924, Grp170, CG17528, CG14464, Haspin, ZnT86D,
Tctp, SdhC, Irk3, FASN2, CG17261, nerfin-2, lig, Vps11, CG33784, CG33783, CG33631, CG33630, CG17977, CG12769, mRpS6, Cip4, CG33514, CG11342, CG3107, CG14762, Alg-2, bor, asun, PolQ, ClpP,
CtsL4, CG34367, kay, fig, RpL10, CkIIalpha, CG12730, CG10752, rdhB, l(3)80Fj, Sar1, CG31949, sisA, cta, capt, Tango14, Srrm234, RpL23A, RabX5, CG7974, CG13930, Src64B, MFS17, HDAC1, CG32246,
robl37BC, lobo, dachs, Unc-76, Tif-IA, RpL30, RpL21, IFT20, GATAe, CheA29a, COX4L, CG43796, CG4045, CG4025, CG31798, CG17549, CG17544, CG16903, CG13653, CG10395, swi2, rdgBbeta, His1:CG33834, His1:CG33831, His1:CG33828,
His1:CG33825, His1:CG33822, His1:CG33819, His1:CG33816, His1:CG33810, Dbp80, Cnx99A, Mo25, CG9581, CG9578, CG43107, CG43103, for, bip1, CG4438, st, pie, Zip89B, Wdfy2, SmB, RfC3, KdelR, CG42514, Cipc, udd,
sowah, Or46a, Cul4, CG18011, CG12917, Nubpl, stg, SP1029, CG45544, Obp56g, eIF3j, PlexA, CG12134, Mpv17, CG11076, ATPsynbeta, SNF4Agamma, CG31191, Atpalpha, Urod, Smyd4-1, RpL31, Map60, CG1827, CG12929,
bun, CG14564, emc, Mmp2, CG41099, CG15399, RpS27A, LSm-4, Ir31a, Ip259, CG17768, CG40813, Samtor, CG3565, CG3548, CG13587, ATPsynF, hoe1, sro, sli, Rnb, Drice, Etfb, CG7789, Abl

Factor: Hrb27C (Heterogeneous nuclear ribonucleoprotein at 27C)
